GO term: translation release factor activity, codon nonspecific
Species: Macaca mulatta
Database: Gene Ontology annotations
Description: A translation release factor that is not specific to particular codons; binds to guanine nucleotides.
Identifier: GO:0016150
Parent terms: is a translation release factor activity
Aspect: molecular function
Evidence codes: IBA biological aspect of ancestor

Genes annotated directly (1):
- LOC706710 (large ribosomal subunit protein mL62): enables, IBA
